Organism: Caenorhabditis elegans
Source: WormBase phenotype annotations

Genes whose perturbation gives this phenotype (14):
- acr-16 (Acetylcholine receptor subunit alpha-type acr-16): (allele) WBPaper00035074
- lev-1 (Acetylcholine receptor subunit beta-type lev-1): (allele) WBPaper00035074
- lev-10 (CUB domain-containing protein): (allele) WBPaper00035074
- lev-11 (Levamisole resistant protein 11;Tropomyosin;Tropomyosin isoforms a/b/d/f;Tropomyosin isoforms c/e): (allele) WBPaper00035074
- lev-8 (AcetylCholine Receptor): (allele) WBPaper00035074
- lev-9 (Protein lev-9): (allele) WBPaper00035074
- oig-4 (Immunoglobulin domain-containing protein oig-4): (allele) WB:WBVar00323183; (allele) WB:WBVar00323242
- unc-10 (Rab-3-interacting molecule unc-10): (allele) WBPaper00035074
- unc-22 (Twitchin;non-specific serine/threonine protein kinase): (allele) WBPaper00035074
- unc-29 (Acetylcholine receptor subunit beta-type unc-29): (allele) WBPaper00035074
- unc-38 (Acetylcholine receptor subunit alpha-type unc-38): (allele) WBPaper00035074
- unc-50 (Protein unc-50): (allele) WBPaper00035074
- unc-63 (Acetylcholine receptor subunit alpha-type unc-63): (allele) WBPaper00035074
- unc-74: (allele) WBPaper00035074

Further genes annotated to more specific terms (40):
che-2 glf-1 osm-6 dyf-3 mec-8 dyf-9 pdtf-1 che-1 che-12 che-3 che-14 tba-5 Y105E8A.47 osm-12 osm-1 dyf-5 bbs-1 acr-23 21ur-15611 dyf-11 avr-15 dyf-7 avr-14 Y105E8A.49 dyf-6
dyf-2 che-10 21ur-8828 daf-19 lir-1 dyf-13 daf-10 glc-1 mec-1 che-11 osm-5 dyf-4 dyf-1 bbs-8 osm-3

Phenotype: antihelmintic response variant
Animals exhibit variations in their response to an agent that destroys or causes the expulsion of parasitic intestinal worms compared to that observed in control animals.
Identifier: WBPhenotype:0001852
Parent terms: is a pesticide response variant
Child terms with annotated genes: AAD response variant (1); ivermectin response variant (39); abamectin repsonse variant (1)
